Spongiform encephalopathy
Homo sapiens, Enrichr library Rare Diseases GeneRIF ARCHS4 Predictions

Set type: genes associated with a disease
Resource: https://www.ncbi.nlm.nih.gov/gene/about-generif

Genes (200):
CAMKK2 IQSEC1 KCNJ9 RAB7A MAN2B1 MYO9B GAK YWHAG USP12 IGF2R MTSS2 KIAA0930 CD14 ABHD12 RASSF4 HNRNPUL2 USF2 CTSD CD68 NPL PSAP ARL8A C1QC SUPT6H ATP1A1
WBP2 CLIP2 SRC GAA TPP1 CAMTA2 MAPKAPK2 CTSL KCNC3 SPRYD3 TOM1 FCGRT NOMO1 ARF3 ILRUN TFE3 LGI3 SPTAN1 NOP9 PI4KA TBC1D9B PDXK TGOLN2 UPF1 MGAT1
B4GALT5 BCL3 PI4K2A NFE2L1 CMTR1 DAGLA GM2A GABARAPL1 OGFR SORT1 PLEKHB1 EHD1 GAS7 AGPAT3 CREG1 SLCO2B1 ARHGEF2 LAMP1 PLXND1 ACP5 NACC2 MINK1 STAB1 LILRB4 DCTN1
GNAI2 FAM168A TAOK2 PLAUR TMBIM1 ISY1-RAB43 IFI30 PPP3R1 RGL1 SPSB1 BCL2L2 TNIP1 ATN1 PLEKHM2 ABCD1 TMEM63B PRKACA PLD3 SBF1 PPP1R9B SBNO2 RAB35 ATP6AP1 SCAF1 LHFPL2
SLC15A3 CEBPB SDF4 EMILIN2 GDI1 CHMP4B CDC42BPB ZC3H7B GRINA NUCB1 THRA ARAP1 NCDN MAP2K1 IDS TOLLIP CLCN7 TP53INP2 ATXN7L3 PACSIN2 CALM3 LRP1 DNAJC5 PTPA PLEKHO2
HCN2 RALGDS CDC50A ABCA2 RNF19B FAM168B MTURN TMEM127 CLPTM1 NPTN AP1B1 ATRN APH1A ARHGAP31 SIRPA PFKFB3 PICALM APP CYFIP1 FAIM2 ABR ASPNAT GRN ICAM1 DYNLL2
PNPLA6 DENND5A DNAJB2 CTSZ GLUD1 TEF HEXB LYNX1 RAB7B TTYH3 MAFG GPR107 EPB41L3 TPD52L2 PRNP SLC39A7 APLP2 ARHGEF11 KCTD2 DLG4 OGFRL1 TNS3 NCS1 CLSTN3 ATP6V0C
NFKB2 IGSF8 SEC61A1 GNB1 MAP4 CTSB NINJ1 SIGLEC1 CD81 PPARD ARHGEF10L FAM20C ITPK1 RAPGEF1 RAB5C TPCN1 ZDHHC5 ACP2 PIP5K1C ATP6V1B2 AGAP3 GPRC5B DOCK4 SKI GNS
